Orf virus strain SA00: curated Gene Ontology annotations
Source: UniProt-GOA
Evidence codes: EXP inferred from experiment; IPI physical interaction

protein binding (molecular function, GO:0005515)
- Q6TVJ2 (ORF128 ankyrin repeat protein): enables, IPI with UniProtKB:P63208-1 PMID:18667692
- Q6TVW2 (ORF008 ankyrin repeat protein): enables, IPI with UniProtKB:P63208-1 PMID:18667692; enables, IPI with UniProtKB:Q13616 PMID:18667692
- Q6TVJ4 (ORF126 ankyrin repeat protein): enables, IPI with UniProtKB:P63208-1 PMID:18667692
- Q6TVJ7 (ORF123 ankyrin repeat protein): enables, IPI with UniProtKB:P63208-1 PMID:18667692

host cell nucleus (cellular component, GO:0042025)
- Q6TVP7 (Protein ORFV073): located in, EXP PMID:28787456
